GO term: histone H3R2 demethylase activity
Species: Homo sapiens
Database: Gene Ontology annotations
Description: Catalysis of the removal of the methyl group from a modified arginine residue at position 2 of the histone H3 protein. This is a dioxygenase reaction that is dependent on Fe(II) and 2-oxoglutarate.
Identifier: GO:0033746
Synonyms: histone demethylase activity (H3-R2 specific); histone H3-methyl-arginine-2 demethylase activity; histone H3-R2 demethylase activity; histone H3R2me demethylase activity
Parent terms: is a 2-oxoglutarate-dependent dioxygenase activity; is a histone H3 demethylase activity
Aspect: molecular function
Evidence codes: IDA direct assay

Genes annotated directly (1):
- JMJD6 (jumonji domain containing 6, arginine demethylase and lysine hydroxylase): enables, IDA PMID:17947579
